Organism: Mus musculus
Source: Gene Ontology annotations
Aspect: molecular function
Evidence codes: IEA electronic annotation; ISO sequence orthology; ISS sequence or structural similarity

Genes annotated directly (1):
- Sirt4 (sirtuin 4): enables, IEA; ISS; ISO

GO term: NAD-dependent protein lipoamidase activity
Catalysis of the reaction: (R)-N6-lipoyl-L-lysyl-[protein] + H2O + NAD+ = 2''-O-lipoyl-ADP-D-ribose + L-lysyl-[protein] + nicotinamide.
Identifier: GO:0106419
Parent terms: is a acyltransferase activity, transferring groups other than amino-acyl groups
